# regulation of meiotic cell cycle process involved in oocyte maturation

Organism: Sus scrofa
Source: Gene Ontology annotations
Aspect: biological process
Evidence codes: IEA electronic annotation; IMP mutant phenotype

Any process that modulates the frequency, rate or extent of meiotic cell cycle process involved in oocyte maturation.

Genes annotated directly (4):
- PRKAR1A (protein kinase cAMP-dependent type I regulatory subunit alpha): involved in, IMP PMID:24501172
- PRKAR2A (protein kinase cAMP-dependent type II regulatory subunit alpha): involved in, IMP PMID:24501172
- YTHDF2 (YTH N6-methyladenosine RNA binding protein F2): involved in, IEA
- AKAP5 (A-kinase anchoring protein 5): involved in, IMP PMID:24501172

Further genes annotated to more specific terms (7):
CDK2, CDC20, WEE2, GPR3, MASTL, PRKACA, AURKA

Identifier: GO:1903538
Parent terms: is a regulation of cell cycle process; is a regulation of reproductive process
Regulates: regulates meiotic cell cycle process involved in oocyte maturation
Child terms with annotated genes: negative regulation of meiotic cell cycle process involved in oocyte maturation (3); positive regulation of meiotic cell cycle process involved in oocyte maturation (5)
